Gene set: chromosome organization involved in meiotic cell cycle (GO:0070192)
Species: Drosophila melanogaster
Database: FlyEnrichr library GO Biological Process GeneRIF Predicted zscore
Set type: genes predicted for the term from their co-expression with genes already linked to it

Genes (96):
- msk (moleskin)
- fs(1)h (female sterile (1) homeotic)
- Klp10A (Kinesin-like protein at 10A)
- otu (ovarian tumor)
- Scm (Sex comb on midleg)
- wisp (wispy)
- Sfmbt (Scm-related gene containing four mbt domains)
- Dcr-1 (Dicer-1)
- CycE (Cyclin E)
- NSD (Nuclear receptor binding SET domain protein)
- Tsc1 (Tsc1)
- Hira (hira)
- G9a (G9a)
- dx (deltex)
- Tlk (Tousled-like kinase)
- Ranbp21 (Ranbp21)
- Bub1 (Bub1 kinase)
- rno (rhinoceros)
- BRWD3 (BRWD3)
- mask (multiple ankyrin repeats single KH domain)
- hop (hopscotch)
- yem (yemanuclein)
- Kdm5 (Lysine demethylase 5)
- CycA (Cyclin A)
- Rox8 (Rox8)
- rin (rasputin)
- Gug (Grunge)
- spd-2 (spindle defective 2)
- mbt (mushroom bodies tiny)
- kis (kismet)
- skd (skuld)
- raptor (raptor)
- PolD1 (DNA polymerase delta subunit 1)
- asp (abnormal spindle)
- Acf (ATP-dependent chromatin assembly factor large subunit)
- Girdin (girdin)
- mud (mushroom body defect)
- ovo (ovo)
- Ino80 (INO80 complex subunit)
- elg1 (enhanced level of genomic instability 1)
- Topors (Topoisomerase I-interacting protein)
- mus101 (mutagen-sensitive 101)
- ago (archipelago)
- gwl (greatwall)
- Top1 (Topoisomerase 1)
- polybromo (polybromo)
- pps (protein partner of snf)
- Chd1 (Chromodomain-helicase-DNA-binding protein 1)
- drosha (drosha)
- del (deadlock)
- Pcl (Polycomblike)
- Capr (Caprin)
- mld (molting defective)
- smg (smaug)
- east (enhanced adult sensory threshold)
- rictor (rapamycin-insensitive companion of Tor)
- lin (lines)
- woc (without children)
- E(bx) (Enhancer of bithorax)
- H (Hairless)
- tral (trailer hitch)
- hang (hangover)
- dup (double parked)
- mod(mdg4) (modifier of mdg4)
- Mi-2 (Mi-2)
- Rbf (Retinoblastoma-family protein)
- lola (longitudinals lacking)
- Polr2A (RNA polymerase II subunit A)
- enok (enoki mushroom)
- Nup154 (Nucleoporin 154kD)
- dco (discs overgrown)
- Bap170 (Brahma associated protein 170kD)
- bin3 (bicoid-interacting protein 3)
- dom (domino)
- osa (osa)
- Set8 (SET domain containing 8)
- Mgtor (Megator)
- Cenp-C (Centromeric protein-C)
- rig (rigor mortis)
- btz (barentsz)
- nito (spenito)
- Sas-4 (Spindle assembly abnormal 4)
- ADD1 (ADD domain-containing protein 1)
- zld (zelda)
- srl (spargel)
- Blm (Bloom syndrome helicase)
- l(3)mbt (lethal (3) malignant brain tumor)
- Su(z)12 (Su(z)12)
- Nup153 (Nucleoporin 153kD)
- mu2 (mutator 2)
- msl-1 (male-specific lethal 1)
- chif (chiffon)
- slpr (slipper)
- nej (nejire)
- Jarid2 (Jumonji, AT rich interactive domain 2)
- Nup358 (Nucleoporin 358kD)
